Organism: Homo sapiens
Source: Harmonizome dataset GO Biological Process Annotations
Set type: biological process
Association: gene-biological process associations from curated gene annotations
Measurement: association by literature curation

Genes (154):
AVPR1A, ESR1, CALCA, CHRM2, TPCN2, SLC8A3, GNA15, NMB, CCL19, P2RY1, CXCR4, CD55, RIC3, CCR6, P2RX7, AVP, LPAR3, C1QTNF1, PLCG2, ABL1, BDKRB1, TACR1, TRPV4, CXCL13, JPH4,
AVPR1B, CCL28, CCL21, EDNRA, HRH3, PTK2B, GLP1R, HTR2A, EDN1, C3AR1, UTS2, XCL1, PLA2G6, GRM1, PDGFRA, CCL3, PRKCE, GPR6, S1PR3, NOL3, EDNRB, CCR10, HCRT, GPR3, CCR2,
TAC1, CCR3, GNAT2, CAV3, OXT, F2RL1, PTH1R, SAA1, TRPV5, LCK, CD52, GPER1, CCR8, LPAR2, GALR1, XCR1, CCKAR, CXCR2, CCR4, FIS1, NPTN, BDKRB2, CCR1, ERO1A, BCAP31,
CCR7, CACNA1A, C5AR1, FKBP1B, TRPC6, EDN2, OPRL1, S1PR1, CHRNA10, PROK2, CYSLTR1, FKBP1A, CCR9, ADCYAP1, RYR2, TRDN, DRD1, RYR1, LRP6, NPFF, ITPR3, CHRNA9, GNB1, F2R, GNG3,
NMUR2, CACNA1C, HTR2C, CXCR3, CD24, GCK, PTGER3, RXFP3, GIPR, CRHR1, HRH4, MCOLN1, ATP2B4, FGF2, PTPRC, ITPR1, P2RY4, PLCE1, AGTR1, NPY2R, IBTK, GNA13, TBXA2R, ADRA1A, UTS2R,
OXTR, S1PR4, GJA1, TRPM1, LPAR1, CHERP, PIK3CG, JPH1, JPH3, DDIT3, JAK2, KNG1, DRD2, ADM, CCKBR, GALR2, HTR2B, CD38, PKD1, TGM2, ABL2, GHRL, IL2, MCHR1, PKD2,
DLG4, CCR5, SLC8A1, JPH2

Set: positive regulation of cytosolic calcium ion concentration
Any process that increases the concentration of calcium ions in the cytosol. (Gene Ontology, GO_0007204)
Link: http://amigo.geneontology.org/amigo/term/GO:0007204
